regulation of monoatomic ion transport
Xenopus laevis, Gene Ontology annotations

Any process that modulates the frequency, rate or extent of the directed movement of charged atoms or small charged molecules into, out of or within a cell, or between cells, by means of some agent such as a transporter or pore.

Identifier: GO:0043269
Parent terms: is a regulation of transport
Regulates: regulates monoatomic ion transport
Child terms with annotated genes: regulation of metal ion transport (27); regulation of monoatomic ion transmembrane transport (18); positive regulation of monoatomic ion transport (6); negative regulation of monoatomic ion transport (6)
Aspect: biological process
Evidence codes: IEA electronic annotation

Genes annotated directly: acts upstream of or within, IEA (6):
fxyd1.L, fxyd1.S, fxyd2.S, fxyd6.L, fxyd6.S, fxyd7.S

Further genes annotated to more specific terms (31):
aplnr.L, aplnr.S, atpsckmt.S, fgf13.L, fkbp1a.L, fkbp1b.S, fmr1.L, fmr1.S, kcnab2.L, kcng3.L, kcng3.S, kcnj1.L, kcnj1.S, kcnk16.L, kcns1.L, nedd4l.L, nedd4l.S, nkain1.L, nkain4.L, nkain4.S, nos1.L, orai1.S, pln.L, pln.S, saraf.L,
saraf.S, tesc.L, tmem38a.L, tmem38b.L, tmem38b.S, wnk3.S
